# Prostate_Tamura07_70genes

Organism: Homo sapiens
Source: GeneSigDB
Tissue: Prostate
Study organism: Human
Platform: Custom cDNA Array
Source paper: PMID 17545589, Table21

Table 2. Down-regulated genes in the progression to HRPC

Genes (66):
- ABAT (4-aminobutyrate aminotransferase)
- ACAT2 (acetyl-CoA acetyltransferase 2)
- ACCS (1-aminocyclopropane-1-carboxylate synthase homolog (inactive))
- ACP2 (acid phosphatase 2, lysosomal)
- ACP3 (acid phosphatase 3)
- AKAP7 (A-kinase anchoring protein 7)
- ANPEP (alanyl aminopeptidase, membrane)
- ANXA3 (annexin A3)
- ARSD (arylsulfatase D)
- ASTN2 (astrotactin 2)
- ATF3 (activating transcription factor 3)
- ATP2C2 (ATPase secretory pathway Ca2+ transporting 2)
- BCAS3 (BCAS3 microtubule associated cell migration factor)
- C1orf115 (chromosome 1 open reading frame 115)
- C2 (complement C2)
- CBFA2T3 (CBFA2/RUNX1 partner transcriptional co-repressor 3)
- CCN1 (cellular communication network factor 1)
- CD44 (CD44 molecule (IN blood group))
- CRYM (crystallin mu)
- CTSH (cathepsin H)
- CUX2 (cut like homeobox 2)
- CYP27A1 (cytochrome P450 family 27 subfamily A member 1)
- DEF6 (DEF6 guanine nucleotide exchange factor)
- DOCK5 (dedicator of cytokinesis 5)
- DUSP1 (dual specificity phosphatase 1)
- EGR1 (early growth response 1)
- EPHX2 (epoxide hydrolase 2)
- FOS (Fos proto-oncogene, AP-1 transcription factor subunit)
- GJB1 (gap junction protein beta 1)
- GLB1L2 (galactosidase beta 1 like 2)
- GMIP (GEM interacting protein)
- HLA-A (major histocompatibility complex, class I, A)
- IER2 (immediate early response 2)
- IQGAP2 (IQ motif containing GTPase activating protein 2)
- JAM3 (junctional adhesion molecule 3)
- JUN (Jun proto-oncogene, AP-1 transcription factor subunit)
- JUNB (JunB proto-oncogene, AP-1 transcription factor subunit)
- LCP1 (lymphocyte cytosolic protein 1)
- LDLR (low density lipoprotein receptor)
- LGALS3 (galectin 3)
- LPAR6 (lysophosphatidic acid receptor 6)
- MPPED2 (metallophosphoesterase domain containing 2)
- MSMB (microseminoprotein beta)
- MT1H (metallothionein 1H)
- MT1M (metallothionein 1M)
- MYBPC1 (myosin binding protein C1)
- NBL1 (NBL1, DAN family BMP antagonist)
- NR4A1 (nuclear receptor subfamily 4 group A member 1)
- NUCB1 (nucleobindin 1)
- PASK (PAS domain containing serine/threonine kinase)
- PCCA (propionyl-CoA carboxylase subunit alpha)
- PYGB (glycogen phosphorylase B)
- SERPINA1 (serpin family A member 1)
- SH3BGRL2 (SH3 domain binding glutamate rich protein like 2)
- SLC9A9 (solute carrier family 9 member A9)
- SNAP91 (synaptosome associated protein 91)
- SPRY2 (sprouty RTK signaling antagonist 2)
- SSU72 (SSU72 homolog, RNA polymerase II CTD phosphatase)
- ST6GALNAC1 (ST6 N-acetylgalactosaminide alpha-2,6-sialyltransferase 1)
- TFCP2L1 (transcription factor CP2 like 1)
- THYN1 (thymocyte nuclear protein 1)
- TRPM8 (transient receptor potential cation channel subfamily M member 8)
- VIPR1 (vasoactive intestinal peptide receptor 1)
- XBP1 (X-box binding protein 1)
- ZFP36 (ZFP36 zinc finger CCCH-type)
- ZNF827 (zinc finger protein 827)
